microRNA set: RP11-981G7.2
Species: Homo sapiens
Database: miEAA, NPInter mature

microRNAs (4):
hsa-miR-494-3p hsa-miR-219a-5p hsa-miR-375-3p hsa-miR-4782-5p
